GARENOXACIN
Homo sapiens, Probes & Drugs

Targets (4):
- GYRA: inhibitor; drug target
- TOP2A (DNA topoisomerase II alpha): inhibitor
- GYRB: inhibitor; drug target
- TOP2B (DNA topoisomerase II beta): inhibitor
